Disease: Coffin-Siris syndrome
Species: Homo sapiens
Database: Rat Genome Database disease ontology annotations
Description: An autosomal dominant intellectual developmental disorder that is characterized by mental retardation associated with coarse facial features, hypertrichosis, sparse scalp hair, and hypoplastic or absent fifth fingernails or toenails.
Identifier: DOID:1925
Synonyms: Coffin Siris/intellectual disability; CSS; dwarfism-onychodysplasia; fifth digit syndrome; short stature-onychodysplasia
Parent terms: is a autosomal dominant intellectual developmental disorder; is a syndrome; is a hypertrichosis; is a Facies; is a Congenital Hand Deformities; is a Micrognathism; is a Multiple Abnormalities
Child terms with annotated genes: Coffin-Siris syndrome 1 (11); Coffin-Siris syndrome 2 (1); Coffin-Siris syndrome 3 (1); Coffin-Siris syndrome 4 (1); Coffin-Siris syndrome 9 (1); Coffin-Siris syndrome 6 (2); Coffin-Siris syndrome 8 (1); Coffin-Siris syndrome 5 (1); Coffin-Siris syndrome 7 (1); Coffin-Siris syndrome 12 (1); Coffin-Siris syndrome 10 (1); Coffin-Siris syndrome 11 (1)
Evidence codes: EXP inferred from experiment; IAGP association of genotype and phenotype; ISS sequence or structural similarity

Genes annotated directly (11):
- ARID1A (AT-rich interaction domain 1A): EXP from CTD PMID:22426308; IAGP from ClinVar PMID:25741868; ISS from MouseDO
- ARID1B (AT-rich interaction domain 1B): EXP from CTD PMID:22426308; IAGP from ClinVar; IAGP from ClinVar PMID:18414213; 3 more
- ARID2 (AT-rich interaction domain 2): IAGP from ClinVar PMID:25741868
- DPF2 (double PHD fingers 2): IAGP from ClinVar PMID:25741868
- INTS1 (integrator complex subunit 1): IAGP from ClinVar
- KDM8 (lysine demethylase 8 (putative)): IAGP from ClinVar PMID:25741868
- SMARCA2 (SWI/SNF related BAF chromatin remodeling complex subunit ATPase 2): EXP from CTD PMID:22426308; IAGP from ClinVar PMID:18414213
- SMARCA4 (SWI/SNF related BAF chromatin remodeling complex subunit ATPase 4): EXP from CTD PMID:22426308; IAGP from ClinVar; IAGP from ClinVar PMID:18414213; 3 more
- SMARCB1 (SWI/SNF related BAF chromatin remodeling complex subunit B1): EXP from CTD PMID:22426308; IAGP from ClinVar; IAGP from ClinVar PMID:10521299; 3 more
- SMARCE1 (SWI/SNF related BAF chromatin remodeling complex subunit E1): EXP from CTD PMID:22426308
- SOX11 (SRY-box transcription factor 11): EXP from CTD; IAGP from ClinVar PMID:25741868

Further genes annotated to more specific terms (7):
GIGYF1 SOX4 SMARCD1 BICRA PLIN4 ARSL SMARCC2
